# translational initiation

Organism: Mus musculus
Source: Gene Ontology annotations
Aspect: biological process
Evidence codes: IBA biological aspect of ancestor; IDA direct assay; IEA electronic annotation; IMP mutant phenotype; ISO sequence orthology; ISS sequence or structural similarity; NAS non-traceable author statement

The process preceding formation of the peptide bond between the first two amino acids of a protein. This includes the formation of a complex of the ribosome, mRNA or circRNA, and an initiation complex that contains the first aminoacyl-tRNA.

Genes annotated directly (30):
- Eif4g2 (eukaryotic translation initiation factor 4, gamma 2): involved in, IBA
- Eif2b3 (eukaryotic translation initiation factor 2B, subunit 3): involved in, IEA; ISO
- Eif3k (eukaryotic translation initiation factor 3, subunit K): involved in, IDA PMID:17581632; IBA; IEA; ISO
- Eif3l (eukaryotic translation initiation factor 3, subunit L): involved in, IDA PMID:17581632; IBA; IEA; ISO
- Ddx3x (DEAD box helicase 3, X-linked): involved in, ISO
- Eif2b2 (eukaryotic translation initiation factor 2B, subunit 2 beta): involved in, ISS; IBA; IEA; ISO
- Eif2a (eukaryotic translation initiation factor 2A): acts upstream of or within, ISO | involved in, IEA; IBA; ISO
- Eif3i (eukaryotic translation initiation factor 3, subunit I): involved in, IDA PMID:17581632; IEA; ISO
- Abce1 (ATP-binding cassette, sub-family E member 1): involved in, IBA
- Dhx33 (DEAH-box helicase 33): involved in, IDA PMID:26100019
- Eif3d (eukaryotic translation initiation factor 3, subunit D): involved in, IBA; IEA; ISO
- Eif4g1 (eukaryotic translation initiation factor 4, gamma 1): involved in, NAS PMID:19239892; IBA; ISO
- Eif2s1 (eukaryotic translation initiation factor 2, subunit 1 alpha): involved in, IDA PMID:14676213; IBA; IEA; ISO
- Eif4a1 (eukaryotic translation initiation factor 4A1): involved in, NAS PMID:19239892
- Eif3g (eukaryotic translation initiation factor 3, subunit G): involved in, IDA PMID:17581632; IBA; IEA; ISO
- Eif5b (eukaryotic translation initiation factor 5B): involved in, IBA
- Eif4e (eukaryotic translation initiation factor 4E): involved in, NAS PMID:19239892; IMP PMID:8577715; IEA; IBA
- Eif2s2 (eukaryotic translation initiation factor 2 subunit 2 beta): involved in, IEA; ISO
- Eif3c (eukaryotic translation initiation factor 3, subunit C): involved in, IDA PMID:17581632; IEA; IBA
- Eif4g3 (eukaryotic translation initiation factor 4 gamma, 3): involved in, NAS PMID:19239892; IBA
- Eif4a2 (eukaryotic translation initiation factor 4A2): involved in, NAS PMID:19239892
- Eif2s3x (eukaryotic translation initiation factor 2, subunit 3, structural gene X-linked): involved in, ISS
- Eif1 (eukaryotic translation initiation factor 1): involved in, IEA; ISO
- Eif3f (eukaryotic translation initiation factor 3, subunit F): involved in, IDA PMID:17581632; IEA; IBA; ISO
- Eif3h (eukaryotic translation initiation factor 3, subunit H): involved in, IDA PMID:17581632; IBA; IEA; ISO
- Eif2s3y (eukaryotic translation initiation factor 2, subunit 3, structural gene Y-linked): involved in, ISO
- Eif2b1 (eukaryotic translation initiation factor 2B, subunit alpha): involved in, ISS; IBA; ISO; IEA
- Abcf1 (ATP-binding cassette, sub-family F member 1): involved in, ISS; ISO
- Eif3b (eukaryotic translation initiation factor 3, subunit B): involved in, IDA PMID:17581632; IEA; IBA; ISO
- Eif3e (eukaryotic translation initiation factor 3, subunit E): involved in, IDA PMID:17581632; IBA; IEA; ISO

Genes annotated directly: involved in, IEA (12):
Denr Dhx29 Eif1ad Eif1ad3 Eif1ad7 Eif1b Eif2d Eif5 Eif6 Mtfmt Mtif2 Mtif3

Genes annotated directly: acts upstream of or within, ISO (11):
Akt1, Dele1, Eif2ak1, Eif2ak2, Eif2ak3, Eif2ak4, Hspa5, Kcmf1, Map3k20, Oma1, Ubr4

Genes annotated directly: involved in, ISS; IEA; ISO (4):
Eif2b4 Eif2b5 Larp1 LTO1

Genes annotated directly: involved in, IEA; IBA (15):
Eif4e1b, Eif4e3, Eif1ad11, Eif1ad13, Eif1ad15, Eif1ad18, Eif1ad14, Eif1ad17, Eif1ad19, Eif1ax, Eif1ad16, Eif1ad4, Eif1a, Eif1ad12, Eif4e2

Complexes and other annotated entities (6):
- Eukaryotic translation initiation factor 4F, EIF4A1 and EIF4G3 variant: involved in, NAS PMID:19239892
- Eukaryotic translation initiation factor 2 complex, Eif2s3y variant: involved in, IEA
- Eukaryotic translation initiation factor 4F, EIF4A1 and EIF4G1 variant: involved in, NAS PMID:19239892
- Eukaryotic translation initiation factor 4F, EIF4A2 and EIF4G3 variant: involved in, NAS PMID:19239892
- Eukaryotic translation initiation factor 2 complex, Eif2s3x variant: involved in, IEA
- Eukaryotic translation initiation factor 4F, EIF4A2 and EIF4G1 variant: involved in, NAS PMID:19239892

Further genes annotated to more specific terms (15):
- Eif3a (eukaryotic translation initiation factor 3, subunit A)
- Eif3j1 (eukaryotic translation initiation factor 3, subunit J1)
- Eif3j2 (eukaryotic translation initiation factor 3, subunit J2)
- Eif3m (eukaryotic translation initiation factor 3, subunit M)
- Eif4ebp1 (eukaryotic translation initiation factor 4E binding protein 1)
- Fbxo4 (F-box protein 4)
- Fxr1 (FMR1 autosomal homolog 1)
- Gsk3b (glycogen synthase kinase 3 beta)
- Mcts1 (malignant T cell amplified sequence 1)
- Mcts2 (malignant T cell amplified sequence 2)
- Mif4gd (MIF4G domain containing)
- Ncbp1 (nuclear cap binding protein subunit 1)
- Ncbp2 (nuclear cap binding protein subunit 2)
- Rbm4 (RNA binding motif protein 4)
- Slbp (stem-loop binding protein)

Identifier: GO:0006413
Synonyms: translation initiation
Parent terms: is a metabolic process; part of translation
Child terms with annotated genes: cytoplasmic translational initiation (40); mitochondrial translational initiation (2)
